canalicular bile acid transmembrane transporter activity (GO:0015126)
Homo sapiens, miEAA, GO Annotations indirect mature

microRNAs (16):
hsa-miR-1538 hsa-miR-4745-3p hsa-miR-449b-3p hsa-miR-4433a-3p hsa-miR-6720-3p hsa-miR-6504-3p hsa-miR-138-2-3p hsa-miR-33a-5p hsa-miR-4700-3p hsa-miR-7152-5p hsa-miR-4307 hsa-miR-6807-5p hsa-miR-7151-3p hsa-miR-1266-3p hsa-miR-4433b-3p hsa-miR-3074-5p
